# TRAPPC2

Organism: Homo sapiens
Source: miEAA, miRTarBase mature

microRNAs (110):
hsa-miR-3128 hsa-miR-548ah-5p hsa-miR-6807-5p hsa-miR-4722-5p hsa-miR-6884-5p hsa-miR-196a-3p hsa-miR-6780a-5p hsa-miR-6515-5p hsa-miR-1200 hsa-miR-6078 hsa-miR-5003-5p hsa-miR-340-5p hsa-miR-4649-3p hsa-miR-6785-5p hsa-miR-6883-5p hsa-miR-20a-5p hsa-miR-6769b-5p hsa-miR-106a-5p hsa-miR-93-5p hsa-miR-1827 hsa-miR-6733-5p hsa-miR-6086 hsa-miR-658 hsa-miR-6893-5p hsa-miR-890
hsa-miR-92a-3p hsa-miR-5586-3p hsa-miR-7106-5p hsa-miR-542-3p hsa-miR-3192-5p hsa-miR-7854-3p hsa-miR-6516-5p hsa-miR-3153 hsa-miR-596 hsa-miR-4797-5p hsa-miR-665 hsa-miR-6720-5p hsa-miR-5584-5p hsa-miR-3689b-3p hsa-miR-5590-3p hsa-miR-544b hsa-miR-377-5p hsa-miR-1273h-5p hsa-miR-30b-3p hsa-miR-6808-5p hsa-miR-6134 hsa-miR-149-3p hsa-miR-3612 hsa-miR-3120-5p hsa-miR-940
hsa-miR-6849-3p hsa-miR-1227-3p hsa-miR-519d-3p hsa-miR-3609 hsa-miR-526b-3p hsa-miR-432-5p hsa-miR-6779-5p hsa-miR-4693-5p hsa-miR-6512-3p hsa-miR-6507-5p hsa-miR-4252 hsa-miR-508-5p hsa-miR-4796-3p hsa-miR-6739-5p hsa-miR-378a-5p hsa-miR-6127 hsa-miR-3672 hsa-miR-7160-5p hsa-miR-6129 hsa-miR-6133 hsa-miR-7162-3p hsa-miR-4728-5p hsa-miR-4793-3p hsa-miR-25-5p hsa-miR-6889-3p
hsa-miR-25-3p hsa-miR-873-3p hsa-miR-759 hsa-miR-4324 hsa-miR-142-5p hsa-miR-4768-3p hsa-miR-7703 hsa-miR-766-3p hsa-miR-6130 hsa-miR-6499-3p hsa-miR-485-5p hsa-miR-21-5p hsa-miR-3929 hsa-miR-6864-3p hsa-miR-20b-5p hsa-miR-106b-5p hsa-miR-6875-5p hsa-miR-4443 hsa-miR-6840-3p hsa-miR-651-3p hsa-miR-3126-5p hsa-miR-3689a-3p hsa-miR-17-5p hsa-miR-455-3p hsa-miR-383-3p
hsa-miR-650 hsa-miR-221-5p hsa-miR-6799-5p hsa-miR-4478 hsa-miR-8073 hsa-miR-6834-5p hsa-miR-6769a-5p hsa-miR-4510 hsa-miR-3689c hsa-miR-7977
